Thermococcus sibiricus MM 739: curated Gene Ontology annotations
Source: UniProt-GOA
Evidence codes: ISS sequence or structural similarity

glycine-tRNA ligase activity (molecular function, GO:0004820)
- glyS (Glycine--tRNA ligase): enables, ISS

methylated-DNA-[protein]-cysteine S-methyltransferase activity (molecular function, GO:0003908)
- ogt (Methylated-DNA--protein-cysteine methyltransferase): enables, ISS

protein dimerization activity (molecular function, GO:0046983)
- glyS: enables, ISS

cytoplasm (cellular component, GO:0005737)
- ogt: located in, ISS

proteasome core complex, alpha-subunit complex (cellular component, GO:0019773)
- psmA (Proteasome subunit alpha): part of, ISS
